Organism: Dictyostelium discoideum
Source: Gene Ontology annotations
Aspect: molecular function
Evidence codes: IBA biological aspect of ancestor; IDA direct assay; IEA electronic annotation

Genes annotated directly (3):
- alrA (aldehyde reductase): enables, IDA PMID:14551196; IBA; IEA
- alrB (aldo-keto reductase): enables, IBA; IEA
- alrC (aldo-keto reductase): enables, IBA; IEA

GO term: aldose reductase (NADPH) activity
Catalysis of the reaction: an alditol + NADP+ = an aldose + NADPH + H+.
Identifier: GO:0004032
Synonyms: alditol:NADP+ 1-oxidoreductase activity
Parent terms: is a alcohol dehydrogenase (NADP+) activity
